Organism: Homo sapiens
Source: miEAA, miRTarBase mature

microRNAs (2):
- hsa-miR-1-3p
- hsa-miR-335-5p

microRNA set: CRYGS
